Organism: Homo sapiens
Source: CellMarker 2.0
Tissue: Germ
Condition: normal

Marker genes (18):
- THY1 (Thy-1 cell surface antigen): reported as CD90; company (PMID )
- ITGA6 (integrin subunit alpha 6): reported as CD49f; company (PMID )
- ANPEP (alanyl aminopeptidase, membrane): reported as CD13; company (PMID )
- NT5E (5'-nucleotidase ecto): reported as CD73; company (PMID )
- STRO-1: company (PMID )
- ITGB1 (integrin subunit beta 1): reported as CD29; company (PMID )
- CD5 (CD5 molecule): company (PMID )
- ICAM1 (intercellular adhesion molecule 1): reported as CD54; company (PMID )
- ITGA4 (integrin subunit alpha 4): company (PMID )
- PECAM1 (platelet and endothelial cell adhesion molecule 1): reported as CD31; company (PMID )
- CD72 (CD72 molecule): company (PMID )
- MME (membrane metalloendopeptidase): reported as CD10; company (PMID )
- TFRC (transferrin receptor): reported as CD71; company (PMID )
- VCAM1 (vascular cell adhesion molecule 1): reported as CD106; company (PMID )
- ENG (endoglin): company (PMID )
- CD44 (CD44 molecule (IN blood group)): company (PMID )
- CD14 (CD14 molecule): company (PMID )
- FUT4 (fucosyltransferase 4): reported as CD15; company (PMID )

Cell type: Mesoderm cell, Germ
Cell Ontology: CL:0000222
